PMC2676714__F4
Homo sapiens, Harmonizome dataset PFOCR Pathway Figure Associations 2023

Pathways analysis on the set of genes contained in the SNP component (Pathway Figure Optical Character Recognition, )

Study: PMC2676714
Link: https://pfocr.wikipathways.org/figures/PMC2676714__F4.html
Set type: pathway

Genes (7):
ABCB1, APOE, MAPK1, MAPK3, MDH1, PIK3C3, TNF
